PMC10330983-ab-22-0432-Supplementary-Table-11.pdf-140-NEK11 NUDT1 NEK11
Homo sapiens, Enrichr library Rummagene kinases

Study: PMC10330983
Set type: gene sets mined from supplementary tables of open-access papers
Resource: https://rummagene.com/

Genes (10):
- NEK7 (NIMA related kinase 7)
- NELL1 (neural EGFL like 1)
- NFATC1 (nuclear factor of activated T cells 1)
- NHS (NHS actin remodeling regulator)
- NID1 (nidogen 1)
- NKAIN2 (sodium/potassium transporting ATPase interacting 2)
- NLGN1 (neuroligin 1)
- NNT (nicotinamide nucleotide transhydrogenase)
- NONO (non-POU domain containing octamer binding)
- NOS1 (nitric oxide synthase 1)
